Organism: Macaca mulatta
Source: Gene Ontology annotations
Aspect: molecular function
Evidence codes: IBA biological aspect of ancestor; IEA electronic annotation

Genes annotated directly (4):
- F2R: enables, IBA; IEA
- F2RL3: enables, IEA
- F2RL1: enables, IEA
- F2RL2: enables, IEA

GO term: thrombin-activated receptor activity
A G protein-coupled receptor activity that is activated by cleavage by thrombin, which exposes a tethered ligand corresponding to the new N-terminus, which binds to the receptor and activates it.
Identifier: GO:0015057
Synonyms: thrombin receptor activity; thrombin receptor activity, G-protein coupled
Parent terms: is a proteinase-activated receptor activity
